Set: Glucose metabolism in triple negative breast cancer cells
Species: Homo sapiens
Database: Harmonizome dataset WikiPathways Pathways 2024
Link: https://www.wikipathways.org/pathways/WP5211.html
Set type: pathway
Association: protein-pathway associations from curated pathways
Measurement: association by literature curation

Genes (8):
- SLC16A1 (solute carrier family 16 member 1)
- PKM (pyruvate kinase M1/2)
- PFKP (phosphofructokinase, platelet)
- LDHA (lactate dehydrogenase A)
- PDK1 (pyruvate dehydrogenase kinase 1)
- PDP1 (pyruvate dehydrogenase phosphatase catalytic subunit 1)
- HK1 (hexokinase 1)
- SLC2A1 (solute carrier family 2 member 1)
